Relations of Homo sapiens AIF1 in MSigDB transcription factor motif sets, through Pathway Commons

AIF1 has its expression controlled by ELF1; IRF8; MAF; STAT1; STAT2.